Organism: Homo sapiens
Source: Harmonizome dataset GeneRIF Biological Term Annotations
Set type: biological term
Association: gene-biological term associations from literature-supported statements describing functions of genes
Measurement: association by literature curation

Genes (10):
TNF, PTPRF, PKM, SRC, DAPK2, DAPK1, EIF4G2, NEO1, MCL1, GSTP1

Set: deathassociated
